Organism: Escherichia coli K-12
Source: Gene Ontology annotations
Aspect: molecular function
Evidence codes: IDA direct assay; NAS non-traceable author statement

Genes annotated directly (2):
- mutH (DNA mismatch repair protein MutH): enables, IDA PMID:12606120
- vsr: enables, IDA PMID:1944537

Complexes and other annotated entities (1):
- MutHLS methyl-directed mismatch repair complex: enables, NAS PMID:12606120

GO term: T/G mismatch-specific endonuclease activity
Catalysis of the repair of T/G mismatches arising from deamination of 5-methylcytosine in DNA by nicking double-stranded DNA within the sequence CT(AT)GN or NT(AT)GG next to the mismatched thymidine residue. The incision is mismatch-dependent and strand-specific, in favor of the G-containing strand. The incision serves as a starting point for subsequent excision repair by DNA polymerase I, which excises thymidine and reinserts cytidine.
Identifier: GO:0043765
Parent terms: is a DNA endonuclease activity
